Organism: Mus musculus
Source: DIANA-TarBase v9

Targets supported by HITS-CLIP (3):
- Kpnb1 (karyopherin subunit beta 1)
- Sart1 (squamous cell carcinoma antigen recognized by T cells 1)
- Sav1 (salvador family WW domain containing 1)

microRNA: mmu-miR-3084-3p
